Primary Bile Acid Malabsorption 2
Rattus norvegicus, Rat Genome Database disease ontology annotations

An autosomal recessive disorder characterized by chronic diarrhea, severe fat-soluble vitamin deficiency, and features of cholestatic liver disease. Caused by homozygous mutation in the SLC51B gene on chromosome 15q22. (OMIM)

Identifier: DOID:9002010
Synonyms: PBAM2
Parent terms: is a Primary Bile Acid Malabsorption
Evidence codes: ISO sequence orthology

Genes annotated directly (1):
- Slc51b (SLC51 subunit beta): ISO from OMIM
